failure of embryo implantation
Rattus norvegicus, Rat Genome Database, Mammalian Phenotype annotations

inability of the blastocyst and/or the uterine environment to successfully synchronize allowing attachment of the blastocyst to the epithelial lining of the uterus, its penetration through the epithelium and any subsequent physiological interactions necessary to sustain embryonic development

Identifier: MP:0001728
Synonyms: failure of implantation
Parent terms: is a abnormal embryo implantation

Genes whose perturbation gives this phenotype (1):
- Ndufc2 (NADH:ubiquinone oxidoreductase subunit C2): PMID:26888427
